LEO1 (Saccharomyces cerevisiae): relations recorded in curated interaction databases

LEO1 interacts with ADH1 (BioGRID) [PMID 20732871]; ATG12 (IntAct) [PMID 14690591]; CCR4 (BioGRID) [PMID 29158339]; CDC73 (IntAct/BioGRID) [PMID 11884586, 12242279, 14759368, 16429126, 16554755, 18469135 and 4 more]; CHD1 (IntAct/BioGRID) [PMID 16429126, 29019976]; CTR9 (IntAct/BioGRID) [PMID 11805826, 11927560, 12242279, 12667454, 14759368, 16429126 and 3 more]; INO80 (BioGRID) [PMID 26798134]; PAF1 (IntAct/BioGRID) [PMID 11884586, 11927560, 12242279, 14759368, 16429126, 16554755 and 4 more]; RTF1 (IntAct/BioGRID) [PMID 11805826, 11927560, 12242279, 14759368, 16429126, 16554755 and 3 more]; SEN1 (IntAct) [PMID 16554755, 18342605]; SSA1 (IntAct) [PMID 19536198]; SSA2 (IntAct) [PMID 19536198]; TPK1 (BioGRID) [PMID 16319894].
LEO1 is in a complex with CDC73 (IntAct) [PMID 14681455]; CTR9 (IntAct) [PMID 14681455]; PAF1 (IntAct) [PMID 14681455]; RTF1 (IntAct) [PMID 14681455].